# BRUCINE N-OXIDE

Organism: Homo sapiens
Source: DGIdb

Targets (5):
- CHRM1 (cholinergic receptor muscarinic 1): modulator; GuideToPharmacology
- CHRM2 (cholinergic receptor muscarinic 2): modulator; GuideToPharmacology
- CHRM3 (cholinergic receptor muscarinic 3): modulator; GuideToPharmacology
- CHRM4 (cholinergic receptor muscarinic 4): modulator; GuideToPharmacology
- CHRM5 (cholinergic receptor muscarinic 5): modulator; GuideToPharmacology
